Absent Reflex
Homo sapiens, Harmonizome dataset DisGeNET Gene-Phenotype Associations

Link: https://www.disgenet.org/browser/0/1/0/C0234146
Set type: phenotype
Association: gene-phenotype associations curated from genetic association studies
Measurement: genetic association by data aggregation from genome-wide association and other genetic association studies

Genes (199):
AARS1, ABAT, ABHD5, ACER3, ACO2, ACTA1, ADCY6, AGRN, AIFM1, ALG1, ALG14, ALG2, ALG6, APTX, ARSI, ASAH1, ASCC1, ATP1A1, ATP1A3, ATXN1, ATXN7, B3GALNT2, B3GNT1, BICD2, BIN1,
CARS2, CD59, CDK5, CFL2, CHAT, CHCHD10, CHMP2B, CHRNB2, CNTN1, CNTNAP1, COL12A1, COL13A1, COL4A1, COL6A1, COLQ, COX6A1, CRPPA, DAG1, DCAF8, DNAJB2, DNAJC3, DNM1L, DNM2, DPAGT1, DST,
EGR2, ENTPD1, ERCC6, ERLIN1, FGD4, FHL1, FIG4, FKRP, FKTN, FLVCR1, GAA, GAN, GDAP1, GFPT1, GJB1, GMPPB, GOSR2, H3-3A, HADHA, HADHB, HSPB1, HSPB8, IBA57, IFRD1, IGHMBP2,
INF2, INPP5K, IRF2BPL, JAG1, JPH1, KARS1, KBTBD13, KCNK9, KIF1A, KIF1B, KLHL41, LAMA2, LAMB2, LARGE1, LGI4, LMNA, LPIN1, LRP12, LRSAM1, LYST, MARS1, MCM3AP, MED25, MEGF10, MFN2,
MME, MORC2, MPV17, MPZ, MTM1, MTMR14, MTRFR, MYH14, MYL1, MYO9A, MYOT, MYPN, NARS2, NDRG1, NEB, NEFL, OCRL, OPA1, PDSS1, PDXK, PEX1, PEX11B, PEX12, PEX2, PEX3,
PEX5, PIEZO2, PIK3R5, PLEC, PLEKHG5, PMP22, PNKP, PNPLA2, PNPLA6, POLG, POMGNT1, POMGNT2, POMK, POMT1, POMT2, PRNP, PRPS1, PRX, PYROXD1, RAB7A, RAI1, REEP1, RETREG1, RFC1, RMND1,
RNF170, RXYLT1, RYR1, SAR1B, SBF1, SBF2, SCN9A, SCO2, SETX, SIL1, SLC12A6, SLC18A3, SLC25A1, SLC52A2, SLC5A7, SMN1, SMN2, SNAP25, SNAP29, SOX10, SPEG, SPG11, SPTBN4, SPTLC1, SURF1,
SYT2, TBCD, TDP1, TECPR2, TFG, TPM2, TPM3, TRIM2, TRIM32, TRIP4, TRPV4, TTN, TTPA, TWNK, TYMP, UBA1, VAMP1, VAPB, VCP, VPS13A, WNK1, XK, XRCC1, ZC4H2
